# utilization of nitrogen source: decreased rate (glutamine)

Organism: Saccharomyces cerevisiae S288C
Source: Saccharomyces Genome Database phenotype annotations

Genes whose perturbation gives this phenotype (255):
- AIM10: null, systematic mutation set PMID:24721214
- AIM22: null, systematic mutation set PMID:24721214
- ALT1: null, systematic mutation set PMID:24721214
- APS2 (Aps2p): null, systematic mutation set PMID:24721214
- ARA1: null, systematic mutation set PMID:24721214
- ARO9: null, systematic mutation set PMID:24721214
- ARP8: null, systematic mutation set PMID:24721214
- ARR3: null, systematic mutation set PMID:24721214
- ASE1: null, systematic mutation set PMID:24721214
- ATG34: null, systematic mutation set PMID:24721214
- ATG40 (Atg40p): null, systematic mutation set PMID:24721214
- ATP11: null, systematic mutation set PMID:24721214
- ATP12: null, systematic mutation set PMID:24721214
- BIO4: null, systematic mutation set PMID:24721214
- BRE5: null, systematic mutation set PMID:24721214
- BSP1: null, systematic mutation set PMID:24721214
- BUD31 (U2 snRNP complex subunit BUD31): null, systematic mutation set PMID:24721214
- BYE1: null, systematic mutation set PMID:24721214
- CAX4: null, systematic mutation set PMID:24721214
- CCW12: null, systematic mutation set PMID:24721214
- CDC73: null, systematic mutation set PMID:24721214
- CIN10: null, systematic mutation set PMID:24721214
- CKA2: null, systematic mutation set PMID:24721214
- COA3 (Coa3p): null, systematic mutation set PMID:24721214
- COG6: null, systematic mutation set PMID:24721214
- COQ3: null, systematic mutation set PMID:24721214
- COQ6: null, systematic mutation set PMID:24721214
- COR1: null, systematic mutation set PMID:24721214
- COX12: null, systematic mutation set PMID:24721214
- CQD2: null, systematic mutation set PMID:24721214
- CSE2: null, systematic mutation set PMID:24721214
- CSI1: null, systematic mutation set PMID:24721214
- CTK3: null, systematic mutation set PMID:24721214
- CUR1: null, systematic mutation set PMID:24721214
- CUS2: null, systematic mutation set PMID:24721214
- CYC1: null, systematic mutation set PMID:24721214
- CYC3: null, systematic mutation set PMID:24721214
- DAN4: null, systematic mutation set PMID:24721214
- DEG1: null, systematic mutation set PMID:24721214
- DGK1: null, systematic mutation set PMID:24721214
- DHH1: null, systematic mutation set PMID:24721214
- DID4: null, systematic mutation set PMID:24721214
- DOA4: null, systematic mutation set PMID:24721214
- DSS1 (exoribonuclease II): null, systematic mutation set PMID:24721214
- EAF6: null, systematic mutation set PMID:24721214
- EBS1: null, systematic mutation set PMID:24721214
- EFG1: null, systematic mutation set PMID:24721214
- ELG1: null, systematic mutation set PMID:24721214
- EMI1: null, systematic mutation set PMID:24721214
- EOS1: null, systematic mutation set PMID:24721214
- ETR1: null, systematic mutation set PMID:24721214
- FRE3: null, systematic mutation set PMID:24721214
- FRM2 (type II nitroreductase): null, systematic mutation set PMID:24721214
- FSF1: null, systematic mutation set PMID:24721214
- FTR1: null, systematic mutation set PMID:24721214
- FUN26 (nucleoside transmembrane transporter FUN26): null, systematic mutation set PMID:24721214
- GCN5 (histone acetyltransferase GCN5): null, systematic mutation set PMID:24721214
- GEP4: null, systematic mutation set PMID:24721214
- GIS2: null, systematic mutation set PMID:24721214
- GRS1: null, systematic mutation set PMID:24721214
- GSM1: null, systematic mutation set PMID:24721214
- HAP3: null, systematic mutation set PMID:24721214
- HCR1 (translation initiation factor eIF3 core subunit j): null, systematic mutation set PMID:24721214
- HHF2: null, systematic mutation set PMID:24721214
- HMO1: null, systematic mutation set PMID:24721214
- HPM1 (protein-histidine N-methyltransferase): null, systematic mutation set PMID:24721214
- HRT3: null, systematic mutation set PMID:24721214
- HUR1 (Hur1p): null, systematic mutation set PMID:24721214
- HXT17: null, systematic mutation set PMID:24721214
- ICL1: null, systematic mutation set PMID:24721214
- IFM1: null, systematic mutation set PMID:24721214
- IGO2: null, systematic mutation set PMID:24721214
- ILV1: null, systematic mutation set PMID:24721214
- IME1 (transcription factor IME1): null, systematic mutation set PMID:24721214
- IMG1: null, systematic mutation set PMID:24721214
- IML3: null, systematic mutation set PMID:24721214
- IMP2: null, systematic mutation set PMID:24721214
- INP1: null, systematic mutation set PMID:24721214
- IRC13: null, systematic mutation set PMID:24721214
- IST1: null, systematic mutation set PMID:24721214
- ITC1: null, systematic mutation set PMID:24721214
- JEM1 (Jem1p): null, systematic mutation set PMID:24721214
- KGD2: null, systematic mutation set PMID:24721214
- KIN82: null, systematic mutation set PMID:24721214
- KTI11: null, systematic mutation set PMID:24721214
- KTR5: null, systematic mutation set PMID:24721214
- LAM5: null, systematic mutation set PMID:24721214
- MAD2: null, systematic mutation set PMID:24721214
- MCO32: null, systematic mutation set PMID:24721214
- MCT1: null, systematic mutation set PMID:24721214
- MCY1: null, systematic mutation set PMID:24721214
- MDM35: null, systematic mutation set PMID:24721214
- MDY2: null, systematic mutation set PMID:24721214
- MET18: null, systematic mutation set PMID:24721214
- MET28: null, systematic mutation set PMID:24721214
- MGM1: null, systematic mutation set PMID:24721214
- MGM101: null, systematic mutation set PMID:24721214
- MIP1 (DNA-directed DNA polymerase gamma MIP1): null, systematic mutation set PMID:24721214
- MLO127: null, systematic mutation set PMID:24721214
- MON1: null, systematic mutation set PMID:24721214
- MPM1: null, systematic mutation set PMID:24721214
- MRM1: null, systematic mutation set PMID:24721214
- MRP10: null, systematic mutation set PMID:24721214
- MRP20: null, systematic mutation set PMID:24721214
- MRP21 (mitochondrial 37S ribosomal protein bS21m MRP21): null, systematic mutation set PMID:24721214
- MRPL1: null, systematic mutation set PMID:24721214
- MRPL11: null, systematic mutation set PMID:24721214
- MRPL33: null, systematic mutation set PMID:24721214
- MSB3: null, systematic mutation set PMID:24721214
- MSF1: null, systematic mutation set PMID:24721214
- MSS18: null, systematic mutation set PMID:24721214
- MST1: null, systematic mutation set PMID:24721214
- MTF2: null, systematic mutation set PMID:24721214
- MTG1: null, systematic mutation set PMID:24721214
- MUP3: null, systematic mutation set PMID:24721214
- MZM1: null, systematic mutation set PMID:24721214
- NAT5: null, systematic mutation set PMID:24721214
- NCA2: null, systematic mutation set PMID:24721214
- NCS2: null, systematic mutation set PMID:24721214
- NDI1: null, systematic mutation set PMID:24721214
- NGG1: null, systematic mutation set PMID:24721214
- NHX1: null, systematic mutation set PMID:24721214
- NKP2: null, systematic mutation set PMID:24721214
- NNK1: null, systematic mutation set PMID:24721214
- NNT1: null, systematic mutation set PMID:24721214
- NOP16 (Nop16p): null, systematic mutation set PMID:24721214
- NPT1: null, systematic mutation set PMID:24721214
- OLA1: null, systematic mutation set PMID:24721214
- PAI3: null, systematic mutation set PMID:24721214
- PAR32: null, systematic mutation set PMID:24721214
- PDR10 (ATP-binding cassette multidrug transporter PDR10): null, systematic mutation set PMID:24721214
- PEP5: null, systematic mutation set PMID:24721214
- PET122: null, systematic mutation set PMID:24721214
- PET130: null, systematic mutation set PMID:24721214
- PEX32: null, systematic mutation set PMID:24721214
- PKR1: null, systematic mutation set PMID:24721214
- PMP1: null, systematic mutation set PMID:24721214
- PMR1: null, systematic mutation set PMID:24721214
- POM152: null, systematic mutation set PMID:24721214
- PRS3: null, systematic mutation set PMID:24721214
- PTH1: null, systematic mutation set PMID:24721214
- PUB1: null, systematic mutation set PMID:24721214
- PXA1 (ATP-binding cassette long-chain fatty acid transporter PXA1): null, systematic mutation set PMID:24721214
- QCR2: null, systematic mutation set PMID:24721214
- RAD1: null, systematic mutation set PMID:24721214
- RAD4: null, systematic mutation set PMID:24721214
- RAD57: null, systematic mutation set PMID:24721214
- RAD6: null, systematic mutation set PMID:24721214
- RAS1: null, systematic mutation set PMID:24721214
- RCF2: null, systematic mutation set PMID:24721214
- RCI37: null, systematic mutation set PMID:24721214
- RIM20: null, systematic mutation set PMID:24721214
- RPE1: null, systematic mutation set PMID:24721214
- RPL12B: null, systematic mutation set PMID:24721214
- RPN13: null, systematic mutation set PMID:24721214
- RPS11A: null, systematic mutation set PMID:24721214
- RPS14A: null, systematic mutation set PMID:24721214
- RPS27A: null, systematic mutation set PMID:24721214
- RRG9: null, systematic mutation set PMID:24721214
- RRT5: null, systematic mutation set PMID:24721214
- RSM19: null, systematic mutation set PMID:24721214
- RSM22: null, systematic mutation set PMID:24721214
- RSM26: null, systematic mutation set PMID:24721214
- RTC2: null, systematic mutation set PMID:24721214
- RTC6: null, systematic mutation set PMID:24721214
- RTG2: null, systematic mutation set PMID:24721214
- RTS1: null, systematic mutation set PMID:24721214
- RTT101: null, systematic mutation set PMID:24721214
- RUP1: null, systematic mutation set PMID:24721214
- SAP155: null, systematic mutation set PMID:24721214
- SCW11: null, systematic mutation set PMID:24721214
- SDH2: null, systematic mutation set PMID:24721214
- SDH5: null, systematic mutation set PMID:24721214
- SDH7 (Sdh7p): null, systematic mutation set PMID:24721214
- SEH1 (Seh1p): null, systematic mutation set PMID:24721214
- SEM1: null, systematic mutation set PMID:24721214
- SET2: null, systematic mutation set PMID:24721214
- SET3: null, systematic mutation set PMID:24721214
- SFC1: null, systematic mutation set PMID:24721214
- SFP1: null, systematic mutation set PMID:24721214
- SGS1: null, systematic mutation set PMID:24721214
- SHR5: null, systematic mutation set PMID:24721214
- SIR1: null, systematic mutation set PMID:24721214
- SLM4: null, systematic mutation set PMID:24721214
- SND1: null, systematic mutation set PMID:24721214
- SNF4: null, systematic mutation set PMID:24721214
- SPE4: null, systematic mutation set PMID:24721214
- SRB2: null, systematic mutation set PMID:24721214
- SRO77: null, systematic mutation set PMID:24721214
- SSE2: null, systematic mutation set PMID:24721214
- SST2 (GTPase-activating protein SST2): null, systematic mutation set PMID:24721214
- SUL1: null, systematic mutation set PMID:24721214
- SWI6: null, systematic mutation set PMID:24721214
- SYM1: null, systematic mutation set PMID:24721214
- TAL1: null, systematic mutation set PMID:24721214
- TDH3 (glyceraldehyde-3-phosphate dehydrogenase (phosphorylating) TDH3): null, systematic mutation set PMID:24721214
- TKL1: null, systematic mutation set PMID:24721214
- TMA23: null, systematic mutation set PMID:24721214
- TOP3: null, systematic mutation set PMID:24721214
- TOS4: null, systematic mutation set PMID:24721214
- TPD3: null, systematic mutation set PMID:24721214
- UBP3: null, systematic mutation set PMID:24721214
- UME6: null, systematic mutation set PMID:24721214
- VAM10: null, systematic mutation set PMID:24721214
- VMA10: null, systematic mutation set PMID:24721214
- VMA2 (H(+)-transporting V1 sector ATPase subunit B): null, systematic mutation set PMID:24721214
- VMA8: null, systematic mutation set PMID:24721214
- VPR1: null, systematic mutation set PMID:24721214
- VPS20: null, systematic mutation set PMID:24721214
- VPS51: null, systematic mutation set PMID:24721214
- VPS61: null, systematic mutation set PMID:24721214
- WHI4: null, systematic mutation set PMID:24721214
- WSC4: null, systematic mutation set PMID:24721214
- XRN1: null, systematic mutation set PMID:24721214
- YAP5: null, systematic mutation set PMID:24721214
- YBL100C: null, systematic mutation set PMID:24721214
- YBR113W: null, systematic mutation set PMID:24721214
- YBR184W: null, systematic mutation set PMID:24721214
- YBR219C (uncharacterized protein): null, systematic mutation set PMID:24721214
- YBR224W: null, systematic mutation set PMID:24721214
- YDJ1: null, systematic mutation set PMID:24721214
- YDR246W-A (uncharacterized protein): null, systematic mutation set PMID:24721214
- YEH1: null, systematic mutation set PMID:24721214
- YEL014C: null, systematic mutation set PMID:24721214
- YFL051C: null, systematic mutation set PMID:24721214
- YGL149W (uncharacterized protein): null, systematic mutation set PMID:24721214
- YGL235W: null, systematic mutation set PMID:24721214
- YGR035C: null, systematic mutation set PMID:24721214
- YHR086W-A: null, systematic mutation set PMID:24721214
- YIA6: null, systematic mutation set PMID:24721214
- YJL067W: null, systematic mutation set PMID:24721214
- YJL120W: null, systematic mutation set PMID:24721214
- YJL135W: null, systematic mutation set PMID:24721214
- YJL169W: null, systematic mutation set PMID:24721214
- YKL202W: null, systematic mutation set PMID:24721214
- YKR015C: null, systematic mutation set PMID:24721214
- YKR032W (uncharacterized protein): null, systematic mutation set PMID:24721214
- YLL020C: null, systematic mutation set PMID:24721214
- YLR152C (uncharacterized protein): null, systematic mutation set PMID:24721214
- YLR177W (uncharacterized protein): null, systematic mutation set PMID:24721214
- YLR402W: null, systematic mutation set PMID:24721214
- YMR001C-A: null, systematic mutation set PMID:24721214
- YNL120C: null, systematic mutation set PMID:24721214
- YNR025C: null, systematic mutation set PMID:24721214
- YOL131W: null, systematic mutation set PMID:24721214
- YOP1: null, systematic mutation set PMID:24721214
- YOR318C: null, systematic mutation set PMID:24721214
- YOR365C: null, systematic mutation set PMID:24721214
- YPL114W: null, systematic mutation set PMID:24721214
- YPL264C: null, systematic mutation set PMID:24721214
- YPQ2: null, systematic mutation set PMID:24721214
- YPR170C: null, systematic mutation set PMID:24721214
- YPR196W: null, systematic mutation set PMID:24721214
- YPT6 (Rab family GTPase YPT6): null, systematic mutation set PMID:24721214
- YRR1: null, systematic mutation set PMID:24721214

Parent terms: is a utilization of nitrogen source: decreased rate
